Organism: Homo sapiens
Source: miEAA, NPInter mature

microRNAs (5):
hsa-miR-1197, hsa-miR-370-3p, hsa-miR-532-3p, hsa-miR-193b-3p, hsa-miR-328-3p

microRNA set: NONHSAG051563
